Nuclear receptors in lipid metabolism and toxicity
Homo sapiens, Harmonizome dataset WikiPathways Pathways 2024

Link: https://www.wikipathways.org/pathways/WP299.html
Set type: pathway
Association: protein-pathway associations from curated pathways
Measurement: association by literature curation

Genes (33):
- ABCC3 (ATP binding cassette subfamily C member 3)
- ABCD3 (ATP binding cassette subfamily D member 3)
- ABCB11 (ATP binding cassette subfamily B member 11)
- ABCG1 (ATP binding cassette subfamily G member 1)
- NR1I2 (nuclear receptor subfamily 1 group I member 2)
- ABCG5 (ATP binding cassette subfamily G member 5)
- CYP2B6 (cytochrome P450 family 2 subfamily B member 6)
- NR1H3 (nuclear receptor subfamily 1 group H member 3)
- CYP24A1 (cytochrome P450 family 24 subfamily A member 1)
- RARB (retinoic acid receptor beta)
- NR1I3 (nuclear receptor subfamily 1 group I member 3)
- ABCB4 (ATP binding cassette subfamily B member 4)
- PPARA (peroxisome proliferator activated receptor alpha)
- CYP7A1 (cytochrome P450 family 7 subfamily A member 1)
- NR1H4 (nuclear receptor subfamily 1 group H member 4)
- CYP2C9 (cytochrome P450 family 2 subfamily C member 9)
- ABCC2 (ATP binding cassette subfamily C member 2)
- CYP1A2 (cytochrome P450 family 1 subfamily A member 2)
- CYP4A11 (cytochrome P450 family 4 subfamily A member 11)
- ABCA1 (ATP binding cassette subfamily A member 1)
- CYP4B1 (cytochrome P450 family 4 subfamily B member 1)
- CYP3A4 (cytochrome P450 family 3 subfamily A member 4)
- VDR (vitamin D receptor)
- ABCD2 (ATP binding cassette subfamily D member 2)
- CYP27B1 (cytochrome P450 family 27 subfamily B member 1)
- ABCB1 (ATP binding cassette subfamily B member 1)
- CYP26A1 (cytochrome P450 family 26 subfamily A member 1)
- CYP2E1 (cytochrome P450 family 2 subfamily E member 1)
- PPARD (peroxisome proliferator activated receptor delta)
- CYP8B1 (cytochrome P450 family 8 subfamily B member 1)
- RARG (retinoic acid receptor gamma)
- PPARG (peroxisome proliferator activated receptor gamma)
- RARA (retinoic acid receptor alpha)
